Organism: Candida albicans SC5314
Source: Candida Genome Database phenotype annotations

Genes whose perturbation gives this phenotype (2):
- XOG1 (glucan 1,3-beta-glucosidase): null, homozygous diploid, classical genetics PMID:36738218
- SRR1 (Srr1p): null, homozygous diploid, classical genetics PMID:36738218

Phenotype: resistance to chemicals: increased (Antimicrobial peptide-17)
Parent terms: is a resistance to chemicals: increased
